Organism: Macaca mulatta
Source: Gene Ontology annotations
Aspect: biological process
Evidence codes: IEA electronic annotation

Genes annotated directly (1):
- TK1: involved in, IEA

Further genes annotated to more specific terms (2):
- DHFR2 (dihydrofolate reductase 2)
- DTYMK (deoxythymidylate kinase)

GO term: thymidine metabolic process
The chemical reactions and pathways involving thymidine, deoxyribosylthymine thymine 2-deoxyriboside, a deoxynucleoside very widely distributed but occurring almost entirely as phosphoric esters in deoxynucleotides and deoxyribonucleic acid, DNA.
Identifier: GO:0046104
Synonyms: deoxyribosylthymine metabolic process; deoxyribosylthymine metabolism; thymidine metabolism
Parent terms: is a pyrimidine deoxyribonucleoside metabolic process
Child terms with annotated genes: thymidine biosynthetic process (3)
